GO term: protein-transporting ATPase activity
Species: Candidozyma auris
Database: Gene Ontology annotations
Description: Primary active carrier-mediated transport of a protein across a membrane, driven by the hydrolysis of the diphosphate bond of inorganic pyrophosphate, ATP, or another nucleoside triphosphate. The transport protein may or may not be transiently phosphorylated, but the substrate is not phosphorylated.
Identifier: GO:0015450
Synonyms: protein translocase activity
Parent terms: is a transmembrane protein transporter activity; is a ATPase-coupled transmembrane transporter activity
Aspect: molecular function
Evidence codes: IEA electronic annotation

Genes annotated directly (1):
- CJI97_002980: enables, IEA
